Organism: Homo sapiens
Source: TargetScanHuman 8.0
Method: default predictions from seed matches in 3' UTRs; a lower score predicts stronger repression

Cumulative weighted context++ score -0.4 or lower (6):
ETNK1 ELP4 C14orf119 SPTSSA NFIL3 RAB3C

Score from -0.4 to -0.2 (43):
- AKIRIN2 (akirin 2)
- ATP5PB (ATP synthase peripheral stalk-membrane subunit b)
- CACNG3 (calcium voltage-gated channel auxiliary subunit gamma 3)
- CAPN5 (calpain 5)
- CRK (CRK proto-oncogene, adaptor protein)
- CWC25 (CWC25 spliceosome associated protein)
- DNAJC13 (DnaJ heat shock protein family (Hsp40) member C13)
- EI24 (EI24 autophagy associated transmembrane protein)
- EMC7 (ER membrane protein complex subunit 7)
- ERGIC2 (ERGIC and golgi 2)
- FAM117B (family with sequence similarity 117 member B)
- GRIA4 (glutamate ionotropic receptor AMPA type subunit 4)
- HRH4 (histamine receptor H4)
- HS6ST3 (heparan sulfate 6-O-sulfotransferase 3)
- IGSF6 (immunoglobulin superfamily member 6)
- IMPA1 (inositol monophosphatase 1)
- KANK4 (KN motif and ankyrin repeat domains 4)
- KATNAL2 (katanin catalytic subunit A1 like 2)
- KCNK5 (potassium two pore domain channel subfamily K member 5)
- LIPT2 (lipoyl(octanoyl) transferase 2)
- MAPK14 (mitogen-activated protein kinase 14)
- MNS1 (meiosis specific nuclear structural 1)
- NAA10 (N-alpha-acetyltransferase 10, NatA catalytic subunit)
- NGLY1 (N-glycanase 1)
- PAK3 (p21 (RAC1) activated kinase 3)
- PARM1 (prostate androgen-regulated mucin-like protein 1)
- PAX3 (paired box 3)
- PCDHB16 (protocadherin beta 16)
- PKP1 (plakophilin 1)
- PNISR (PNN interacting serine and arginine rich protein)
- RAB3A (RAB3A, member RAS oncogene family)
- RIPK4 (receptor interacting serine/threonine kinase 4)
- RPP14 (ribonuclease P/MRP subunit p14)
- SHISA7 (shisa family member 7)
- SHOC2 (SHOC2 leucine rich repeat scaffold protein)
- SMARCA1 (SNF2 related chromatin remodeling ATPase 1)
- SRSF1 (serine and arginine rich splicing factor 1)
- TMEM117 (transmembrane protein 117)
- TMPRSS11F (transmembrane serine protease 11F)
- TPT1 (tumor protein, translationally-controlled 1)
- UBE2I (ubiquitin conjugating enzyme E2 I)
- UPF3B (UPF3B regulator of nonsense mediated mRNA decay)
- YPEL5 (yippee like 5)

Score weaker than -0.2, or not scored (280):
ABHD10 AC011897.1 AC074091.13 AC107021.1 ACVR1C ADCYAP1R1 AHSA2P AKT3 ANGEL2 ARFGEF2 ATRX ATXN7L3B B4GALT3 BDNF BEND4 BIRC6 BLTP3B C12orf42 C5orf24 CACNA1D CADM2 CALCOCO1 CALM1 CBX5 CCAR1
CCDC149 CCDC180 CDC7 CDC73 CDH7 CDH8 CELF2 CEP41 CHD1 CHD9 CITED2 CLCN6 CLOCK CLVS2 COPS2 COQ10B CPE CPEB3 CSNK1G1 CSRNP3 CTDSPL2 DBNL DCC DCPS DCUN1D1
DELE1 DGKE DIAPH1 DLX1 DNAJC6 DNM3 DNMT3A DSE DSEL DST DYRK3 EEF1AKMT3 EFNA5 EFR3A ELAPOR2 ELAVL4 EMC10 ERGIC1 ESS2 EYA1 F11R FASLG FBXO40 FBXW7 FEM1B
FLNB FNIP1 FRMD3 FRMD4A FZD3 GLDN GLI3 GLIPR2 GLIS3 GMEB1 GNAL GPR22 GRIK2 GUCY1A2 HAPSTR1 HAS2 HBEGF HDAC2 HECW1 HELLS HMGN2 HNRNPC HOXD11 HPSE2 HSPA13
IMPACT INHBA INSR IPO5 IPO7 IRAG1 ITGB3 ITPK1 JAG1 JAKMIP2 KCND3 KCNN2 KIAA1549 KLF3 KLHL28 KLHL32 KMT2A KPNA6 LCOR LHX6 LIMD1 LIN7C LINC03122 LIPH LONRF2
LRATD1 LRRC4 LRRC40 LURAP1 MAD2L1 MAGI3 MAN2A1 MAP3K2 MAPK8 MAPRE2 MATR3 MMP16 MOB1B MRRF MSN MTX3 MXI1 MYCBP2 MYPN MZT1 NAA50 NACC2 NF2 NIPBL NOL6
NOVA2 NPEPPS NR4A3 NRIP1 NRXN3 NT5C1A NUFIP2 NUP37 OPCML OSTF1 PACRG PAK5 PARD6B PAX6 PDE11A PDE1B PDS5A PEX2 PGP PITX2 PKP4 PLEKHM3 PPP1CB PPP1R12B PPP1R9A
PRDM5 PRICKLE2 PROX1 PRR29 PSME3 PSMF1 PTPN11 RAB1A RAB3IP RAN RANBP6 RANBP9 RAPGEF2 RBMS1 RBMS3 RELCH RESF1 RIPOR2 RLIM RNF111 RORA RORB RPRD2 RSBN1 RSRC2
RYBP S1PR1 SBNO1 SCN2A SEMA6A SFXN5 SGPL1 SHC4 SIM1 SKIDA1 SLC16A7 SLC25A21 SLC41A1 SLC7A11 SLIT3 SMARCA4 SMARCC2 SMC1A SMURF1 SNAP25 SNX19 SOX12 SOX4 SOX6 SP9
SPATS2L SPIN1 SRSF7 STC2 STXBP6 SUPT7L SUSD6 SYT14 SYTL5 SZRD1 TAB1 TAOK1 TBX4 TDP1 TENM1 TENT4B TEX38 TGFBI TIMP2 TLE4 TLK1 TLN2 TLR4 TMEM106B TMEM260
TMEM35A TMEM64 TRPA1 TSC1 TSC22D2 TTC39C TTLL7 TWIST1 UBE2D3 UBE2W USP4 USP46 USP48 VAPA VAPB VAV3 VEZT VGLL2 VPS53 WDR26 WRN XIAP XKR4 YME1L1 ZBTB20
ZCCHC14 ZMAT3 ZMYND8 ZNF24 ZNF618

microRNA family: miR-489-3p (seed UGACAUC)
Members: hsa-miR-489-3p GUGACAUCACAUAUACGGCAGC
